# RP11-46C20.1

Organism: Homo sapiens
Source: miEAA, NPInter mature

microRNAs (50):
hsa-miR-106a-3p, hsa-miR-106b-3p, hsa-miR-129-5p, hsa-miR-134-5p, hsa-miR-143-3p, hsa-miR-181b-3p, hsa-miR-185-3p, hsa-miR-18b-5p, hsa-miR-19b-1-5p, hsa-miR-204-3p, hsa-miR-20b-3p, hsa-miR-212-5p, hsa-miR-25-3p, hsa-miR-28-3p, hsa-miR-301a-3p, hsa-miR-301b-3p, hsa-miR-302a-3p, hsa-miR-302b-3p, hsa-miR-302d-3p, hsa-miR-302e, hsa-miR-3118, hsa-miR-340-5p, hsa-miR-362-5p, hsa-miR-363-5p, hsa-miR-367-3p,
hsa-miR-372-3p, hsa-miR-373-3p, hsa-miR-382-5p, hsa-miR-425-5p, hsa-miR-4262, hsa-miR-433-3p, hsa-miR-4644, hsa-miR-4770, hsa-miR-493-5p, hsa-miR-500b-5p, hsa-miR-519d-3p, hsa-miR-520a-5p, hsa-miR-520b-3p, hsa-miR-520c-3p, hsa-miR-520d-5p, hsa-miR-520e-3p, hsa-miR-520f-3p, hsa-miR-526b-3p, hsa-miR-532-3p, hsa-miR-542-3p, hsa-miR-6088, hsa-miR-758-3p, hsa-miR-92a-1-5p, hsa-miR-92b-3p, hsa-miR-93-3p
